# reorganization of cellular membranes to establish viral sites of replication (GO:0140754)

Organism: Homo sapiens
Source: miEAA, GO Annotations indirect mature

microRNAs (3):
- hsa-miR-218-5p
- hsa-miR-484
- hsa-miR-93-5p
